PD231118
Homo sapiens, Probes & Drugs

Targets (14):
- ALDH1A1 (aldehyde dehydrogenase 1 family member A1): biochemical pActivity 4.6
- FFP: biochemical pActivity 4.4
- GAA (alpha glucosidase): biochemical pActivity 4.43
- GLA (galactosidase alpha): biochemical pActivity 4.55
- HPGD (15-hydroxyprostaglandin dehydrogenase): biochemical pActivity 4.55
- HTT (huntingtin): biochemical pActivity 4.45
- KDM4E (lysine demethylase 4E): biochemical pActivity 4.5
- KMT2A (lysine methyltransferase 2A): biochemical pActivity 5.5
- LMNA (lamin A/C): biochemical pActivity 4.6
- MAPT (microtubule associated protein tau): biochemical pActivity 4.4
- MEN1 (menin 1): biochemical pActivity 5.5
- NPSR1 (neuropeptide S receptor 1): biochemical pActivity 4.9
- RORC (RAR related orphan receptor C): biochemical pActivity 4.7
- TGR: biochemical pActivity 4.05
